# cardiac jelly development (GO:1905072)

Organism: Mus musculus
Source: miEAA, GO Annotations indirect mature

microRNAs (30):
mmu-miR-106b-5p, mmu-miR-1194, mmu-miR-1195, mmu-miR-129-5p, mmu-miR-137-3p, mmu-miR-153-3p, mmu-miR-17-5p, mmu-miR-1897-5p, mmu-miR-1928, mmu-miR-201-5p, mmu-miR-20a-5p, mmu-miR-221-3p, mmu-miR-222-3p, mmu-miR-27a-3p, mmu-miR-298-5p, mmu-miR-3089-5p, mmu-miR-362-5p, mmu-miR-363-3p, mmu-miR-376c-3p, mmu-miR-378b, mmu-miR-466l-3p, mmu-miR-501-5p, mmu-miR-541-5p, mmu-miR-665-3p, mmu-miR-686,
mmu-miR-687, mmu-miR-709, mmu-miR-804, mmu-miR-9-5p, mmu-miR-92a-3p
